Non-Convulsive Status Epilepticus
Homo sapiens, DisGeNET, curated associations

UMLS: C0751523
Class: Disease or Syndrome

Associated genes (67):
- ANK3 (ankyrin 3): score 0.30; CTD; 1 papers
- AQP4 (aquaporin 4): score 0.30; CTD; 1 papers
- ATP2A2 (ATPase sarcoplasmic/endoplasmic reticulum Ca2+ transporting 2): score 0.30; CTD; 1 papers
- BDNF (brain derived neurotrophic factor): score 0.30; CTD; 2 papers
- CASP1 (caspase 1): score 0.30; CTD; 1 papers
- CASP3 (caspase 3): score 0.30; CTD; 2 papers
- CASP8 (caspase 8): score 0.30; CTD; 1 papers
- CAT (catalase): score 0.30; CTD; 4 papers
- CD40 (CD40 molecule): score 0.30; CTD; 1 papers
- CDH2 (cadherin 2): score 0.30; CTD; 1 papers
- CCR3 (C-C motif chemokine receptor 3): score 0.30; CTD; 1 papers
- CCR7 (C-C motif chemokine receptor 7): score 0.30; CTD; 1 papers
- CCR8 (C-C motif chemokine receptor 8): score 0.30; CTD; 1 papers
- ABCC2 (ATP binding cassette subfamily C member 2): score 0.30; CTD; 1 papers
- CNR1 (cannabinoid receptor 1): score 0.30; CTD; 1 papers
- CRH (corticotropin releasing hormone): score 0.30; CTD; 1 papers
- DMD (dystrophin): score 0.30; CTD; 1 papers
- EIF2S1 (eukaryotic translation initiation factor 2 subunit alpha): score 0.30; CTD; 1 papers
- EPO (erythropoietin): score 0.30; CTD; 2 papers
- PTK2B (protein tyrosine kinase 2 beta): score 0.30; CTD; 1 papers
- FOS (Fos proto-oncogene, AP-1 transcription factor subunit): score 0.30; CTD; 4 papers
- GAP43 (growth associated protein 43): score 0.30; CTD; 1 papers
- GDNF (glial cell derived neurotrophic factor): score 0.30; CTD; 2 papers
- CCR10 (C-C motif chemokine receptor 10): score 0.30; CTD; 1 papers
- GRIA2 (glutamate ionotropic receptor AMPA type subunit 2): score 0.30; CTD; 1 papers
- GRM1 (glutamate metabotropic receptor 1): score 0.30; CTD; 2 papers
- GRM5 (glutamate metabotropic receptor 5): score 0.30; CTD; 2 papers
- HMOX1 (heme oxygenase 1): score 0.30; CTD; 1 papers
- HSPB1 (heat shock protein family B (small) member 1): score 0.30; CTD; 1 papers
- IL1RN (interleukin 1 receptor antagonist): score 0.30; CTD; 1 papers
- JUN (Jun proto-oncogene, AP-1 transcription factor subunit): score 0.30; CTD; 1 papers
- JUNB (JunB proto-oncogene, AP-1 transcription factor subunit): score 0.30; CTD; 1 papers
- JUND (JunD proto-oncogene, AP-1 transcription factor subunit): score 0.30; CTD; 1 papers
- KCNMA1 (potassium calcium-activated channel subfamily M alpha 1): score 0.30; CTD; 1 papers
- LAMP2 (lysosome associated membrane protein 2): score 0.30; CTD; 1 papers
- MEF2C (myocyte enhancer factor 2C): score 0.30; CTD; 1 papers
- NGF (nerve growth factor): score 0.30; CTD; 2 papers
- NOS1 (nitric oxide synthase 1): score 0.30; CTD; 1 papers
- NOS2 (nitric oxide synthase 2): score 0.30; CTD; 1 papers
- NTF3 (neurotrophin 3): score 0.30; CTD; 1 papers
- NTRK2 (neurotrophic receptor tyrosine kinase 2): score 0.30; CTD; 2 papers
- NTRK3 (neurotrophic receptor tyrosine kinase 3): score 0.30; CTD; 1 papers
- EIF2AK2 (eukaryotic translation initiation factor 2 alpha kinase 2): score 0.30; CTD; 1 papers
- PTGS2 (prostaglandin-endoperoxide synthase 2): score 0.30; CTD; 1 papers
- RET (ret proto-oncogene): score 0.30; CTD; 1 papers
- SCN8A (sodium voltage-gated channel alpha subunit 8): score 0.30; CTD; 1 papers
- CCL2 (C-C motif chemokine ligand 2): score 0.30; CTD; 2 papers
- CCL3 (C-C motif chemokine ligand 3): score 0.30; CTD; 1 papers
- SLC8A1 (solute carrier family 8 member A1): score 0.30; CTD; 1 papers
- SLC8A3 (solute carrier family 8 member A3): score 0.30; CTD; 1 papers
- SNTA1 (syntrophin alpha 1): score 0.30; CTD; 1 papers
- SRC (SRC proto-oncogene, non-receptor tyrosine kinase): score 0.30; CTD; 1 papers
- SSTR1 (somatostatin receptor 1): score 0.30; CTD; 1 papers
- SSTR2 (somatostatin receptor 2): score 0.30; CTD; 1 papers
- SSTR3 (somatostatin receptor 3): score 0.30; CTD; 1 papers
- SSTR4 (somatostatin receptor 4): score 0.30; CTD; 1 papers
- SSTR5 (somatostatin receptor 5): score 0.30; CTD; 1 papers
- TNF (tumor necrosis factor): score 0.30; CTD; 1 papers
- VEGFA (vascular endothelial growth factor A): score 0.30; CTD; 1 papers
- PDXK (pyridoxal kinase): score 0.30; CTD; 1 papers
- KCNK5 (potassium two pore domain channel subfamily K member 5): score 0.30; CTD; 1 papers
- BECN1 (beclin 1): score 0.30; CTD; 1 papers
- EIF2AK3 (eukaryotic translation initiation factor 2 alpha kinase 3): score 0.30; CTD; 1 papers
- CCR9 (C-C motif chemokine receptor 9): score 0.30; CTD; 1 papers
- PNPO (pyridoxamine 5'-phosphate oxidase): score 0.30; CTD; 1 papers
- SLC12A5 (solute carrier family 12 member 5): score 0.30; CTD; 1 papers
- CCR2 (C-C motif chemokine receptor 2): score 0.30; CTD; 2 papers
